# muscle tendon junction

Organism: Mus musculus
Source: Gene Ontology annotations
Aspect: cellular component
Evidence codes: IBA biological aspect of ancestor; IDA direct assay

A cell-substrate junction found at the terminal anchorage site of skeletal muscle cells to tendons.

Genes annotated directly (6):
- Cib2 (calcium and integrin binding family member 2): located in, IDA (part of skeletal muscle tissue) PMID:18611855
- Hmcn1 (hemicentin 1): located in, IDA PMID:34504132
- Itga7 (integrin alpha 7): located in, IDA (part of skeletal muscle tissue) PMID:18611855
- Neurl2 (neuralized E3 ubiquitin protein ligase 2): located in, IDA PMID:14960280
- Nrap (nebulin-related anchoring protein): located in, IDA PMID:9295142
- Smpx (small muscle protein, X-linked): is active in, IBA | located in, IDA (part of cell of skeletal muscle; part of soleus) PMID:11381084

Identifier: GO:0005927
Synonyms: myotendinous junction
Parent terms: is a cell-substrate junction
